# regulation of natural killer cell mediated cytotoxicity

Organism: Danio rerio
Source: Gene Ontology annotations
Aspect: biological process
Evidence codes: IBA biological aspect of ancestor

Any process that modulates the frequency, rate, or extent of natural killer cell mediated cytotoxicity.

Genes annotated directly (1):
- pik3r6b (phosphoinositide-3-kinase regulatory subunit 6b): involved in, IBA

Further genes annotated to more specific terms (3):
- cadm1a (cell adhesion molecule 1a)
- il15l (interleukin 15, like)
- illr3 (immune-related, lectin-like receptor 3)

Identifier: GO:0042269
Synonyms: regulation of natural killer cell mediated cell death; regulation of natural killer cell mediated cell killing; regulation of NK cell mediated cell death; regulation of NK cell mediated cell killing
Parent terms: is a regulation of leukocyte mediated cytotoxicity; is a regulation of natural killer cell mediated immunity
Regulates: regulates natural killer cell mediated cytotoxicity
Child terms with annotated genes: positive regulation of natural killer cell mediated cytotoxicity (3)
